Organism: Homo sapiens
Source: Rat Genome Database disease ontology annotations
Evidence codes: EXP inferred from experiment; IEP expression pattern

Genes annotated directly (3):
- TFPI (tissue factor pathway inhibitor): IEP PMID:15467899
- F3 (coagulation factor III, tissue factor): IEP PMID:16038715
- PLAT (plasminogen activator, tissue type): EXP from CTD PMID:9684808

Further genes annotated to more specific terms (177):
ABO, ACE, ACE2, ADAMTS13, AGT, APOA1, APOE, APOH, AQP1, AQP4, B3GAT2, BCRP3, BDKRB2, BHMT, C5AR1, CAT, CBS, CCL2, CCN2, CD2, CD40, CD40LG, CD46, CFTR, COL4A1,
COMT, CPB2, CRP, CSF2, CX3CL1, CX3CR1, CXCL5, CXCL6, CYP2C19, CYP3A5, DAB2IP, DNASE1L3, EDN1, EIF2S3, EIF4G3, EPO, F10, F11, F12, F13A1, F13B, F2, F2R, F5, F7,
F8, F9, FBN2, FCGR2A, FGA, FGB, FGF2, FGG, FLNA, FLT3, FN1, FTO, FUT4, GAS6, GC, GP1BA, GP1BB, GP6, GPX1, GPX3, GSN, GUCY1A1, HABP2, HGF, HIF1A,
HLA-B, HLA-DPB1, HMOX1, HP, HRG, HTR4, IGF1R, IL10, IL17A, IL18, IL1A, IL1B, IL1RN, IL6, ITGA2, ITGA2B, ITGAM, ITGB3, JAK2, KAT6A, KCNA1, KCNJ10, KDR, KIF11, KL,
KLF4, KLKB1, KNG1, LPA, LRP8, LTC4S, MAS1, MBL2, MEFV, MERTK, MFN2, MIR223, MME, MMP1, MMP14, MMP2, MMP3, MMP9, MT-CO3, MT-ND4, MT-RNR1, MTHFR, MYBPC3, NOS3, NPPB,
NPR2, NRP1, P2RY1, P2RY12, PDE3A, PECAM1, PF4, PIGM, PIK3CA, PIK3CB, PLAU, PLG, PODXL, PON1, PPBP, PROC, PROS1, PROZ, PTGER3, PTGS2, SELENON, SELP, SERPINA10, SERPINA5, SERPINC1,
SERPIND1, SERPINE1, SERPINF1, SERPINF2, SIRT1, SLC38A8, SMARCAL1, SPTA1, SPTLC1, STAG2, STXBP2, TBXA2R, TBXAS1, THBD, TLR2, TNF, TTN, TYRO3, USP7, VCAM1, VEGFA, VEGFB, VKORC1, VTN, VWF,
XDH, ZFPM2

Disease: Embolism and Thrombosis
A collective term for pathological conditions which are caused by the formation of a blood clot (THROMBUS) in a blood vessel, or by blocking of a blood vessel with an EMBOLUS, undissolved materials in the blood stream.
Identifier: DOID:9001268
Parent terms: is a vascular disease
Child terms with annotated genes: thrombosis (148); Embolism (53); Thromboembolism (54)
